microRNA set: DCTN3
Species: Homo sapiens
Database: miEAA, miRTarBase mature

microRNAs (26):
hsa-miR-4329 hsa-miR-4251 hsa-miR-548c-3p hsa-miR-6821-3p hsa-miR-484 hsa-miR-124-3p hsa-miR-4778-3p hsa-miR-340-3p hsa-miR-6827-3p hsa-miR-4659b-3p hsa-miR-6858-3p hsa-miR-26b-5p hsa-miR-877-3p hsa-miR-3921 hsa-miR-4714-5p hsa-miR-7977 hsa-miR-1287-3p hsa-miR-3934-5p hsa-miR-4676-5p hsa-miR-4659a-3p hsa-miR-6089 hsa-miR-575 hsa-miR-4653-5p hsa-miR-4684-5p hsa-miR-383-3p
hsa-miR-6761-5p
